Phenotype: pseudohermaphroditism
Species: Mus musculus
Database: Mouse Genome Informatics, Mammalian Phenotype annotations of single-gene genotypes
Description: unambiguous gonadal sex (i.e. possesses either testes or ovaries, consistent with chromosomal sex) but has ambiguous secondary sexual characteristics
Identifier: MP:0002787
Synonyms: false hermaphroditism
Parent terms: is a abnormal secondary sex determination
Child terms with annotated genes: male pseudohermaphroditism (6)

Genes whose perturbation gives this phenotype (1):
- Rspo1 (R-spondin 1): Rspo1<tm1.1Ktom>/Rspo1<tm1.1Ktom> PMID:18250097; Rspo1<tm1Mcch>/Rspo1<tm1Mcch> PMID:18250098

Further genes annotated to more specific terms (6):
Star, Amh, Amhr2, Fkbp4, Dhh, Ar
